protein C-terminal leucine carboxyl O-methyltransferase activity
Sus scrofa, Gene Ontology annotations

Catalysis of the reaction: S-adenosyl-L-methionine + [protein]-L-leucine = S-adenosyl-L-homocysteine + [protein]-L-leucine methyl ester. This modification occurs only at the oxygen atoms of the free alpha carboxyl group of a leucine residue at the C-terminus of the protein.

Identifier: GO:0018423
Synonyms: protein-leucine O-methyltransferase activity
Parent terms: is a protein C-terminal carboxyl O-methyltransferase activity; is a S-adenosylmethionine-dependent methyltransferase activity
Aspect: molecular function
Evidence codes: IBA biological aspect of ancestor; IEA electronic annotation

Genes annotated directly (1):
- LOC110255302 (putative leucine carboxyl methyltransferase 1): enables, IBA

Genes annotated directly: enables, IEA; IBA (5):
LOC100520426, LOC100625764, LOC100626661, LOC100739557, LOC110255326
